# MP_DECREASED_CREATINE_KINASE_LEVEL

Organism: Mus musculus
Source: MSigDB 2026.2.Mm, Mammalian Phenotype Ontology

decreased level of the enzyme that catalyzes the reversible transfer of creatine to phosphocreatine

Members (5):
Ccdc110, Fcgr3, Pcmt1, Trim29, Trp53

Exact source: MP:0020281
